Set: cell proliferation in hindbrain (GO:0021534)
Species: Danio rerio
Database: FishEnrichr library GO Biological Process GeneRIF
Set type: genes linked to the term through PubMed papers that mention both

Genes (14):
appb, brd2a, ccndx, egfl6, epha4a, gle1, hoxb1b, klf8, met, mt2, mtbl, notch1a, ogg1, tp53
